muscular dystrophy-dystroglycanopathy type B2
Xenopus laevis, Alliance of Genome Resources disease annotations

A muscular dystrophy-dystroglycanopathy type B that has material basis in homozygous or compound heterozygous mutation in the POMT2 gene on chromosome 14q24.3.

Identifier: DOID:0112380
Synonyms: congenital muscular dystrophy-dystroglycanopathy with impaired intellectual development, type B2; congenital muscular dystrophy-dystroglycanopathy with mental retardation, type B2; congenital muscular dystrophy, POMT2-related; MDDGB2; MUSCULAR DYSTROPHY-DYSTROGLYCANOPATHY (CONGENITAL WITH IMPAIRED INTELLECTUAL DEVELOPMENT), TYPE B, 2; MUSCULAR DYSTROPHY-DYSTROGLYCANOPATHY (CONGENITAL WITH INTELLECTUAL DISABILITY), TYPE B2
Parent terms: is a autosomal recessive disease; is a muscular dystrophy-dystroglycanopathy type B; is a intellectual disability
Evidence codes: IEA electronic annotation

Associated genes (1):
- pomt2.L (protein-O-mannosyltransferase 2 L homeolog): implicated via orthology, IEA based on POMT2 (Hsa)
